Organism: Caenorhabditis elegans
Source: Gene Ontology annotations
Aspect: biological process
Evidence codes: IBA biological aspect of ancestor

Genes annotated directly (1):
- F54D5.7 (putative glutaryl-CoA dehydrogenase, mitochondrial): involved in, IBA

GO term: fatty-acyl-CoA biosynthetic process
The chemical reactions and pathways resulting in the formation of a fatty-acyl-CoA, any derivative of coenzyme A in which the sulfhydryl group is in thiolester linkage with a fatty-acyl group.
Identifier: GO:0046949
Synonyms: fatty acyl CoA biosynthetic process; fatty-acyl-CoA anabolism; fatty-acyl-CoA biosynthesis; fatty-acyl-CoA formation; fatty-acyl-CoA synthesis
Parent terms: is a fatty-acyl-CoA metabolic process; is a acyl-CoA biosynthetic process; is a fatty acid derivative biosynthetic process
